Organism: Mus musculus
Source: miEAA, miRWalk GO mature

microRNAs (1):
mmu-miR-124-3p

microRNA set: GO0016641 oxidoreductase activity acting on the ch nh2 group of donors oxygen as acceptor
